# FOXF2 (forkhead box F2)

Organism: Homo sapiens
Source: ChEA3, ARCHS4 co-expression library
Content: the 300 genes whose expression follows the factor's most closely across public RNA-seq samples

Co-expressed genes (300):
SKOR2, SP8, STAU1, FOXB2, ZIC5, MAZ, FBXL19, RANGAP1, HMX1, ZNF703, SOX12, STUM, ZFHX3, ZNF282, GSG1L, FBRSL1, TBC1D10B, MYBBP1A, ZNF503, SAPCD2P1, NCLN, MBD3, IRAK1, RNF187, ZNF768,
HIGD1B, POLRMT, SCARF2, LMNB2, TEX101, CCDC3, SCAF1, PNMA6B, TELO2, DHX37, ESPNL, CENPB, FOXC1, STK11, FOXD1, KLF16, IRF2BP1, PGAM5, PLXDC1, SCRIB, CBX6, RNF40, ZNF316, ZNF598, TAOK2,
EDNRA, TRIM11, ERF, KCNJ8, ENTREP3, CXXC4, FOXK1, PKN3, CDC25A, SBF1, CLUH, SLC25A10, PELP1, NACC1, HOXD13, SMG5, SYDE1, FOXS1, KIF26A, SAMD11, KRABD3, KIF7, ZNF512B, SH3GL1, FBRS,
SRCAP, KDM5C, ASPNAT, SLC4A2, JUN, CDC42EP1, ZC3H7B, TSSK5P, PCDH18, ZNF787, PDGFRB, PPP1R9B, PKD1P1, ADGRA2, PCNX3, TBX18, FOXL1, CCDC85C, NKX3-2, HCFC1, CD248, PIK3R2, NPAS1, TRIM28, NID1,
NELFB, ITGA1, UPF1, SETD1A, GNA11, INTS1, FEZF2, REPIN1, LRP3, IRS4, MEX3D, CDT1, HDGF, ZNF777, TRIM65, TPRN, NFATC4, ADGRL1, IFRD2, SEMA5A, ARHGDIA, HIC2, E2F1, CSNK1D, POLD1,
PRRC2A, ADRA2C, QSOX1, VARS1, CBARP, MICALL1, SIAE, MCRIP1, OR10J7P, FKBP10, ATAD3A, GCN1, TWIST2, RASL12, AMOT, CYTH3, COL4A1, BOP1, FOXQ1, NEURL4, MRGPRF, CAPN15, EPHB4, ADAMTS1, PKN1,
CSNK1E, MT-ATP8, TNRC18, INCENP, CBX2, RPUSD1, TONSL, ITIH5, KHSRP, IPO4, KLF15, ANKRD52, TWIST1, FOXF1, CHAF1A, RGS5, AP3D1, UTS2R, NPLOC4, DVL1, SIX2, PTMS, EFEMP2, HS3ST4, TMEM259,
REXO1, MNX1, TRMT61A, HES1, SENP3, JMJD4, HOXC11, DLC1, SNAI2, GPSM1, LEMD2, KIF1C, HOXA11, TRIM41, KANK2, TBX1, ADAMTS18, FAM171A2, MEGF8, TTLL12, GUCY1A2, ZNF865, CHST2, WIZ, RAB11FIP5,
ZNF444, HOXD11, UBE2M, HEYL, DAPK3, ANKRD30BL, PRKCSH, SESN2, P3H3, LRFN4, SLC19A1, THOP1, GALNT2, MLLT1, PKMYT1, TMUB1, NR2F2, IGFBP7, HOXC12, NRARP, PDGFRL, CDR2L, PITX1, HINT3, FBLN1,
EIF4G1, HEXIM1, B4GALT2, SH3PXD2A, BRD2, ZNF205, LAMC3, MARVELD1, CDH11, FAM90A16, HGH1, ADAM33, EIF5A, RAC3, NID2, RHOB, WNT3A, INPPL1, NOTCH3, HNRNPUL2-BSCL2, ABCC9, MGAT4B, PODN, LRFN1, ARHGEF17,
MAP7D1, DDX54, PLEKHH3, MXRA8, CAPNS1, GFER, TRPC6, EHD2, CNOT12, COL6A2, INF2, GJC1, CEMIP, GIPC1, GJD3, ARFGAP1, EVC, PHRF1, SIX5, RECQL4, SAPCD2, PRR12, KCTD17, FGD1, EMILIN1,
ESPL1, RERGL, UNC119B, NIBAN2, GOLGA2P7, MRC2, RABL6, FASN, TMEM184B, CARM1, PCOLCE, KIRREL1, SMAD6, SERPINH1, AKT1S1, MAP2K7, LAMA4, TIMP2, VASN, NR2F6, TMEM109, ZNF629, SNAPC4, ALX4, GAS6
